# triglyceride catabolic process

Organism: Dictyostelium discoideum
Source: Gene Ontology annotations
Aspect: biological process
Evidence codes: IBA biological aspect of ancestor

The chemical reactions and pathways resulting in the breakdown of a triglyceride, any triester of glycerol.

Genes annotated directly (2):
- DDB_G0292774 (hypothetical protein): involved in, IBA
- DDB_G0289259 (hypothetical protein): involved in, IBA

Identifier: GO:0019433
Synonyms: triacylglycerol catabolic process; triacylglycerol catabolism; triglyceride breakdown; triglyceride catabolism; triglyceride degradation
Parent terms: is a triglyceride metabolic process; is a acylglycerol catabolic process
